Organism: Homo sapiens
Source: Enrichr library Elsevier Pathway Collection
Set type: genes taking part in a curated pathway
Resource: http://www.transgene.ru/disease-pathways/

Genes (81):
IL4, DSG3, TYK2, TBX21, CDSN, IL12RB2, CD86, CD3G, GATA3, STAT4, IL12A, NFKBIA, LTA, DSG2, IGHE, JAK2, MAF, TLR9, IL2RG, CD28, CTNNB1, MAPK14, FCER1G, KLK7, IL4R,
IL10, PKP4, CD3D, PKP2, IL33, IL12B, JAK1, SPINK5, CD247, IFNGR1, IL2RB, CRLF2, TRA, TLR7, IL5, IL13, PTPRC, STAT6, DSC2, ICOS, IL27RA, TRB, JAK3, PKP1, PADI1,
CD40LG, FYN, IFNGR2, IFNG, DSG1, CD4, ZAP70, IL27, CD3E, IL2RA, LCK, STAT1, FLG, PKP3, IL33R, CD80, KLK5, CAMP, TSLP, CDH1, DSC1, DSC3, STAT5A, FCER1A, IL12RB1,
IL2, TLR8, MS4A2, KLK14, JUP, DSP

Gene list: Atopic Dermatitis
